Organism: Gallus gallus
Source: Gene Ontology annotations
Aspect: biological process
Evidence codes: IBA biological aspect of ancestor; IEA electronic annotation

Genes annotated directly (1):
- PHOSPHO1 (phosphoethanolamine/phosphocholine phosphatase): involved in, IBA

Genes annotated directly: involved in, IEA (5):
BMP4, DLX5, INPPL1A, MMP13, NPR2

GO term: endochondral ossification
Replacement ossification wherein bone tissue replaces cartilage.
Identifier: GO:0001958
Parent terms: is a replacement ossification; part of endochondral bone morphogenesis
